NONHSAG036036
Homo sapiens, miEAA, NPInter precursor

microRNAs (3):
- hsa-mir-150
- hsa-mir-6766
- hsa-mir-6838
